# combined oxidative phosphorylation deficiency 57

Organism: Xenopus laevis
Source: Alliance of Genome Resources disease annotations
Evidence codes: IEA electronic annotation

A combined oxidative phosphorylation deficiency that has material basis in compound heterozygous or homozygous mutation in the CRLS1 gene on chromosome 20p12.

Associated genes (1):
- crls1.S (cardiolipin synthase 1 S homeolog): implicated via orthology, IEA based on CRLS1 (Hsa)

Identifier: DOID:0070430
Synonyms: COXPD57
Parent terms: is a autosomal recessive disease; is a combined oxidative phosphorylation deficiency
